Organism: Homo sapiens
Source: DisGeNET, curated associations
Class: Disease or Syndrome

Associated genes (10):
- MMP9 (matrix metallopeptidase 9): score 0.60; CTD; 1 papers
- MMP14 (matrix metallopeptidase 14): score 0.51; CTD; 1 papers
- SOD2 (superoxide dismutase 2): score 0.51; CTD; 1 papers
- DAB2IP (DAB2 interacting protein): score 0.46; CTD; 1 papers
- AGT (angiotensinogen): score 0.40; CTD; 4 papers
- AGTR1 (angiotensin II receptor type 1): score 0.39; CTD; 1 papers
- ACE2 (angiotensin converting enzyme 2): score 0.35; CTD; 1 papers
- PTGS2 (prostaglandin-endoperoxide synthase 2): score 0.34; CTD; 1 papers
- COL3A1 (collagen type III alpha 1 chain): score 0.31; ORPHANET; 2 papers
- NCF1 (neutrophil cytosolic factor 1): score 0.31; CTD; 1 papers

Disease: Aortic Aneurysm, Abdominal
UMLS: C0162871
